# Elevated CSF N-carbamyl-beta-aminoisobutyric acid concentration

Organism: Homo sapiens
Source: Human Phenotype Ontology gene annotations

The concentration of N-carbamyl-beta-aminoisobutyric acid in the cerebrospinal fluid (CSF) is above the upper limit of normal.

Genes with this phenotype in their diseases (1):
- UPB1 (beta-ureidopropionase 1): beta-ureidopropionase deficiency (OMIM:613161)

Identifier: HP:6000209
Synonyms: N-carbamyl-beta-aminoisobutyric acid high in CSF
Parent terms: is a Abnormal CSF metabolite concentration
